Organism: Homo sapiens
Source: Harmonizome dataset DisGeNET Gene-Disease Associations
Set type: disease
Association: gene-disease associations curated from genetic association studies
Measurement: genetic association by data aggregation from genome-wide association and other genetic association studies

Genes (35):
BMP2, FGFR2, RAB23, SEC24D, SLC25A24, FREM1, ALX4, ERF, ARVCF, UFD1, HIRA, WDR35, EZH2, ZIC1, RREB1, FGFR3, EFNB1, TBX1, TWIST1, FGFR1, FERMT1, SEC24C, PEX5, TCF12, COMT,
GPX4, BBS9, P4HB, SMAD6, IFT122, SLC12A6, NELL1, JMJD1C, MEGF8, GP1BB

Set: Acrocephaly
Link: https://www.disgenet.org/browser/0/1/0/C0030044
